MIRLET7E (Homo sapiens): relations recorded in curated interaction databases

MIRLET7E interacts with AIMP1 (BioGRID) [PMID 28431233]; AIMP2 (BioGRID) [PMID 28431233]; APOBEC3B (BioGRID) [PMID 28431233]; AQR (BioGRID) [PMID 28431233]; ATF1 (BioGRID) [PMID 28431233]; ATXN2L (BioGRID) [PMID 28431233]; C1QBP (BioGRID) [PMID 28431233]; CDC40 (BioGRID) [PMID 28431233]; CDC5L (BioGRID) [PMID 28431233]; CELF1 (BioGRID) [PMID 28431233]; CHERP (BioGRID) [PMID 28431233]; CPSF1 (BioGRID) [PMID 28431233]; CRTAP (BioGRID) [PMID 28431233]; DARS1 (BioGRID) [PMID 28431233]; DDX1 (BioGRID) [PMID 28431233]; DDX21 (BioGRID) [PMID 28431233]; DDX23 (BioGRID) [PMID 28431233]; DDX3X (BioGRID) [PMID 28431233]; DHX36 (BioGRID) [PMID 28431233]; DHX37 (BioGRID) [PMID 28431233]; EDC4 (BioGRID) [PMID 28431233]; EIF2AK2 (BioGRID) [PMID 28431233]; EPRS1 (BioGRID) [PMID 28431233]; ERAL1 (BioGRID) [PMID 28431233]; FAM98A (BioGRID) [PMID 28431233].
MIRLET7E interacts with FAM98B (BioGRID) [PMID 28431233]; FUS (BioGRID) [PMID 28431233]; G3BP2 (BioGRID) [PMID 28431233]; GRSF1 (BioGRID) [PMID 28431233]; HNRNPA0 (BioGRID) [PMID 28431233]; HNRNPA1 (BioGRID) [PMID 28431233]; HNRNPA2B1 (BioGRID) [PMID 28431233]; HNRNPA3 (BioGRID) [PMID 28431233]; HNRNPF (BioGRID) [PMID 28431233]; HNRNPH1 (BioGRID) [PMID 28431233]; HNRNPH2 (BioGRID) [PMID 28431233]; HNRNPH3 (BioGRID) [PMID 28431233]; HNRNPK (BioGRID) [PMID 28431233]; HNRNPL (BioGRID) [PMID 28431233]; HNRNPM (BioGRID) [PMID 28431233]; HNRNPR (BioGRID) [PMID 28431233]; IARS1 (BioGRID) [PMID 28431233]; IGF2BP1 (BioGRID) [PMID 28431233]; IGF2BP2 (BioGRID) [PMID 28431233]; IGF2BP3 (BioGRID) [PMID 28431233]; KARS1 (BioGRID) [PMID 28431233]; KNOP1 (BioGRID) [PMID 28431233]; LARP7 (BioGRID) [PMID 28431233]; LARS1 (BioGRID) [PMID 28431233]; LIN28A (BioGRID) [PMID 28431233].
MIRLET7E interacts with LIN28B (BioGRID) [PMID 28431233]; LRPPRC (BioGRID) [PMID 28431233]; MARS1 (BioGRID) [PMID 28431233]; MATR3 (BioGRID) [PMID 28431233]; MSI2 (BioGRID) [PMID 28431233]; MYEF2 (BioGRID) [PMID 28431233]; NOL6 (BioGRID) [PMID 28431233]; NONO (BioGRID) [PMID 28431233]; NUDT16L1 (BioGRID) [PMID 28431233]; NUDT21 (BioGRID) [PMID 28431233]; NUFIP2 (BioGRID) [PMID 28431233]; PDCD11 (BioGRID) [PMID 28431233]; PGAM5 (BioGRID) [PMID 28431233]; PLOD1 (BioGRID) [PMID 28431233]; PLRG1 (BioGRID) [PMID 28431233]; PRMT1 (BioGRID) [PMID 28431233]; PTBP1 (BioGRID) [PMID 28431233]; PUF60 (BioGRID) [PMID 28431233]; PUM1 (BioGRID) [PMID 28431233]; PUM2 (BioGRID) [PMID 28431233]; PURA (BioGRID) [PMID 28431233]; QARS1 (BioGRID) [PMID 28431233]; RARS1 (BioGRID) [PMID 28431233]; RBFOX2 (BioGRID) [PMID 28431233]; RBM10 (BioGRID) [PMID 28431233].
MIRLET7E interacts with RBM14 (BioGRID) [PMID 28431233]; RBM14-RBM4 (BioGRID) [PMID 28431233]; RBM4 (BioGRID) [PMID 28431233]; RBM47 (BioGRID) [PMID 28431233]; RBM5 (BioGRID) [PMID 28431233]; RTCB (BioGRID) [PMID 28431233]; SART3 (BioGRID) [PMID 28431233]; SF3A1 (BioGRID) [PMID 28431233]; SF3A3 (BioGRID) [PMID 28431233]; SF3B1 (BioGRID) [PMID 28431233]; SF3B2 (BioGRID) [PMID 28431233]; SF3B3 (BioGRID) [PMID 28431233]; SF3B4 (BioGRID) [PMID 28431233]; SFPQ (BioGRID) [PMID 28431233]; SPOUT1 (BioGRID) [PMID 28431233]; STRBP (BioGRID) [PMID 28431233]; SUGP2 (BioGRID) [PMID 28431233]; SYMPK (BioGRID) [PMID 28431233]; SYNCRIP (BioGRID) [PMID 28431233]; TAF15 (BioGRID) [PMID 28431233]; TRA2A (BioGRID) [PMID 28431233]; TRA2B (BioGRID) [PMID 28431233]; TUT7 (BioGRID) [PMID 28431233]; U2SURP (BioGRID) [PMID 28431233]; UPF1 (BioGRID) [PMID 28431233].
MIRLET7E interacts with UTP20 (BioGRID) [PMID 28431233]; XAB2 (BioGRID) [PMID 28431233]; YBX1 (BioGRID) [PMID 28431233]; YBX2 (BioGRID) [PMID 28431233]; YBX3 (BioGRID) [PMID 28431233]; ZFR (BioGRID) [PMID 28431233]; ZNF346 (BioGRID) [PMID 28431233].